Organism: Caenorhabditis elegans
Source: WormEnrichr library GO Molecular Function 2018
Set type: genes annotated to a Gene Ontology molecular function

Genes (11):
- lst-4 (PX domain-containing protein;Sorting nexin lst-4)
- exoc-7 (Exocyst complex component 7)
- sinh-1 (Stress-activated map kinase-interacting protein 1 homolog)
- gsnl-1 (Gelsolin-like protein 1)
- mtm-1 (Phosphatidylinositol-3,5-bisphosphate 3-phosphatase mtm-1)
- cnt-1 (ANK_REP_REGION domain-containing protein;Arf-GAP with coiled-coil, ANK repeat and PH domain-containing protein 2;Truncated cnt-1)
- ipla-1 (Intracellular phospholipase A1)
- sec-3 (Exocyst complex component 1)
- unc-31 (Calcium-dependent secretion activator)
- par-2 (RING-type domain-containing protein)
- unc-104 (Kinesin-like protein unc-104)

Gene list: phosphatidylinositol-4,5-bisphosphate binding (GO:0005546)
